# Neural ectodermal cell, Brain

Organism: Homo sapiens
Source: CellMarker 2.0
Tissue: Brain
Condition: normal

Marker genes (1):
- OTX2 (orthodenticle homeobox 2): review (PMID 34848733)

Papers: Loss of PRC7 subunits primes lineage choice during exit of pluripotency. Nature communications 2021 (PMID 34848733)
